Transcription factor: ZNF772 (zinc finger protein 772)
Species: Homo sapiens
Database: ChEA3 tissue library, skin
Content: genes co-expressed with the factor in samples of this tissue

Co-expressed genes (300):
PCMTD1, POLR2M, CLCN3, CDC37L1, PREPL, LRIG2, CA13, PPP1R2, FAM153B, ZFP14, SIAH1, MKRN1, ZNF677, SRRM1, RAB14, CD1A, MAT2B, ZC2HC1A, ZBTB18, ANKRD46, RPL23, ZNF273, TRIT1, CHPT1, C11orf71,
YTHDC1, CH507-9B2.9, TFAP2C, MYB, NDUFA5, ZFAND6, PANK1, USP6, OARD1, AC005251.3, TMEM106B, SPAG16, FAM153A, CNTNAP3B, CD9, SLC22A3, PPP6C, CD1E, GABPB2, ARHGAP12, PSMD5, RAB6A, KMT2E, TRA2A, NPY1R,
TNFRSF13C, REST, CLDN8, ZNF548, LDLRAD3, GLB1L3, SH3BP2, CLPX, FAM221A, SMIM14, ID4, L3MBTL4, GJA1, GLCCI1, XK, ANKRD42, RAB1A, MTHFD2L, PEX11B, RALYL, RALA, YTHDF2, EIF4E, AC025335.1, FBXW7,
SNIP1, MAP4K5, RP11-569G9.7, GIPC2, ZNF550, KIF21A, GABARAPL2, CPEB2, SLC22A5, FBXO3, BTC, UVSSA, CLEC2A, FAM204A, PDCD4, AC002310.17, CNTD1, ZBTB43, CTD-2287O16.1, ACADL, USP32P1, ETFBKMT, SLC25A30, TSPAN13, MYLK4,
TTC32, OTUD1, RAB40B, LSM14A, PPM1B, CCL15-CCL14, MEAF6, RAB3D, MTND5P26, NPTN, TMEM168, SHTN1, MMD, FAM135A, ZNF431, PPP4R3A, MOB1B, RCOR3, NAP1L2, CDC42SE2, YTHDC2, AADACL2, HIPK1, NAB1, INSYN2A,
SRSF2, LRRC1, MRFAP1L1, RP1-278E11.3, GCH1, AFTPH, H3-3B, RP11-493E3.1, RP11-35D5.4, CHRFAM7A, SLC19A2, NEBL, AXIN2, UBE2E2, HYCC2, CCDC152, BCL11B, IQANK1, SLC15A1, ENDOU, SCD5, GAN, CLIP4, BRWD3, RAB2B,
RP11-504P24.3, ZNF224, SOX6, EEF1AKMT2, P2RY1, SMNDC1, RNF149, HAL, MANSC1, TANC1, TRAPPC6B, SLC71A3P, SEH1L, RABL2A, COIL, RUNDC3B, BCL11A, MBTD1, VBP1, GCA, YTHDF1, ARHGEF35, CLINT1, TAF1, CPEB3,
CUL4A, CTDSPL2, NHSL1, GATM, PLEKHA1, STK24, ZDHHC21, UBE4B, PLEKHF2, CLDN16, GLTP, TPRG1, LRRC75A, ATAD2B, CLDND1, HNRNPH1, RWDD4, IL33, TUSC1, MTATP6P26, SRGAP2C, TMPRSS11GP, ZRANB2, FAM76B, RIOX2,
YPEL2, NEIL2, PGGT1B, ABO, CIR1P3, ZNG1F, CILK1, PPP1R14C, PRKAA1, CTD-2290C23.1, MTMR11, RFFL, MAP3K1, ARGLU1, SS18L1, TAPT1, HACE1, IKZF5, RETREG1, PSMG4, EXOSC6, NKAPD1, SMIM13, NPM1P41, EAF1,
KCNV1, TULP4, RERGL, GSTA4, PPP3CB, LSM11, EGLN1, TNFRSF19, KRT77, RP11-478B9.2, KDM2B, KIF13A, MTND2P28, ZNF599, PHYHIPL, UBE2B, PRIMPOL, ARL4A, TMEM45A, SULT1E1, SUMO1, PCMTD2, KLRF2, PPIG, VPS36,
MBNL2, H3-3A, GRPEL2, PEX13, PRRC1, MAF, NUDT4, ALG13, C2orf69, BPIFC, SUDS3, CARNMT1, SLC15A4, ZNF418, MIER3, AK7, OBI1, CARD8, ANKRD62P1, FOXQ1, OTUD7A, DZANK1, BCAP29, P2RY14, RAB21,
ZBTB6, GRIP1, HECA, SLC49A4, FEM1B, CNOT6, RABL2B, RP11-375N15.1, ZNF829, TM2D3, TMEM212, CTNNBIP1, OTC, GAL3ST4, TRIM60P17, NHLRC3, CNOT2, STXBP3, CCL14, IER3IP1, RP11-715F3.1, DLG2, ADH4, RPL41P2, HDIP1
